# transitional meningioma

Organism: Homo sapiens
Source: Harmonizome dataset DISEASES Text-mining Gene-Disease Association Evidence Scores
Set type: disease
Association: gene-disease associations from automated text-mining of biomedical literature
Measurement: association by text-mining

Genes (18):
- PRODH (proline dehydrogenase 1)
- NF2 (NF2, moesin-ezrin-radixin like (MERLIN) tumor suppressor)
- RDX (radixin)
- MSN (moesin)
- AGO2 (argonaute RISC catalytic component 2)
- CAST (calpastatin)
- EZR (ezrin)
- GSR (glutathione-disulfide reductase)
- ITGA2 (integrin subunit alpha 2)
- TIMP2 (TIMP metallopeptidase inhibitor 2)
- MMP9 (matrix metallopeptidase 9)
- HIF1A (hypoxia inducible factor 1 subunit alpha)
- CASP9 (caspase 9)
- TIMP1 (TIMP metallopeptidase inhibitor 1)
- PARP1 (poly(ADP-ribose) polymerase 1)
- GPX5 (glutathione peroxidase 5)
- GPX4 (glutathione peroxidase 4)
- GPX1 (glutathione peroxidase 1)
